Organism: Homo sapiens
Source: miEAA, GO Annotations indirect mature

microRNAs (139):
- hsa-miR-302f
- hsa-miR-4703-5p
- hsa-miR-548b-5p
- hsa-miR-98-5p
- hsa-miR-4284
- hsa-miR-3622b-5p
- hsa-miR-92a-3p
- hsa-miR-190b-5p
- hsa-miR-367-3p
- hsa-miR-2355-3p
- hsa-miR-4804-3p
- hsa-miR-548o-5p
- hsa-miR-4725-5p
- hsa-miR-92b-3p
- hsa-miR-455-3p
- hsa-miR-6760-3p
- hsa-miR-24-3p
- hsa-miR-25-5p
- hsa-miR-3150a-3p
- hsa-miR-615-3p
- hsa-miR-6810-5p
- hsa-miR-129-1-3p
- hsa-miR-548w
- hsa-miR-488-5p
- hsa-miR-548a-5p
- hsa-miR-548i
- hsa-miR-3164
- hsa-miR-603
- hsa-miR-4272
- hsa-miR-3177-5p
- hsa-miR-548aq-5p
- hsa-miR-190a-3p
- hsa-miR-548c-5p
- hsa-miR-4725-3p
- hsa-miR-653-3p
- hsa-miR-134-5p
- hsa-miR-6086
- hsa-miR-4271
- hsa-miR-3192-5p
- hsa-miR-20b-3p
- hsa-miR-548y
- hsa-miR-450a-2-3p
- hsa-miR-302c-3p
- hsa-miR-223-5p
- hsa-miR-6807-5p
- hsa-miR-658
- hsa-miR-4292
- hsa-miR-5589-3p
- hsa-miR-504-5p
- hsa-miR-4473
- hsa-miR-548j-5p
- hsa-miR-676-3p
- hsa-miR-377-5p
- hsa-miR-3130-3p
- hsa-miR-335-5p
- hsa-miR-6820-3p
- hsa-miR-3118
- hsa-miR-223-3p
- hsa-miR-548d-5p
- hsa-miR-449b-3p
- hsa-miR-4778-5p
- hsa-miR-6780b-5p
- hsa-miR-548k
- hsa-miR-3137
- hsa-miR-6857-5p
- hsa-miR-363-3p
- hsa-miR-548ar-5p
- hsa-miR-548am-5p
- hsa-miR-7852-3p
- hsa-miR-190a-5p
- hsa-miR-1277-5p
- hsa-miR-548p
- hsa-miR-342-3p
- hsa-miR-1183
- hsa-miR-5011-5p
- hsa-miR-520f-3p
- hsa-miR-548ay-5p
- hsa-miR-181b-3p
- hsa-miR-2110
- hsa-miR-6791-5p
- hsa-miR-548ap-5p
- hsa-miR-181b-2-3p
- hsa-miR-4782-5p
- hsa-miR-192-5p
- hsa-miR-4729
- hsa-miR-548ab
- hsa-miR-3189-3p
- hsa-miR-219b-3p
- hsa-miR-3908
- hsa-miR-129-2-3p
- hsa-miR-3942-5p
- hsa-miR-548ak
- hsa-miR-6763-5p
- hsa-miR-6499-3p
- hsa-miR-142-3p
- hsa-miR-6516-5p
- hsa-miR-512-3p
- hsa-miR-3924
- hsa-miR-6074
- hsa-miR-516b-5p
- hsa-miR-548av-5p
- hsa-miR-4650-3p
- hsa-miR-6867-5p
- hsa-miR-4766-3p
- hsa-miR-3941
- hsa-miR-511-3p
- hsa-miR-4252
- hsa-miR-590-3p
- hsa-miR-1208
- hsa-miR-4720-3p
- hsa-miR-892a
- hsa-miR-548as-5p
- hsa-miR-548ad-5p
- hsa-miR-362-3p
- hsa-miR-6507-3p
- hsa-miR-4501
- hsa-miR-559
- hsa-miR-1303
- hsa-miR-215-5p
- hsa-miR-8485
- hsa-miR-4661-5p
- hsa-miR-8054
- hsa-miR-767-5p
- hsa-miR-4420
- hsa-miR-548l
- hsa-miR-100-3p
- hsa-miR-329-3p
- hsa-miR-7977
- hsa-miR-4789-5p
- hsa-miR-4328
- hsa-miR-32-5p
- hsa-miR-548ae-5p
- hsa-miR-548h-5p
- hsa-miR-6073
- hsa-miR-25-3p
- hsa-miR-548au-5p
- hsa-miR-5706
- hsa-miR-1228-3p
- hsa-miR-548bb-5p

microRNA set: oncostatin-M receptor complex (GO:0005900)
